# TG(16:1(9Z)/20:5(5Z,8Z,11Z,14Z,17Z)/20:5(5Z,8Z,11Z,14Z,17Z))

Organism: Homo sapiens
Source: Harmonizome dataset HMDB Metabolites of Enzymes
Set type: metabolite
Association: protein-metabolite associations by manual literature curation
Measurement: association by literature curation

Genes (34):
MOGAT2, DGAT2, APOC3, LIPF, APOA5, PLB1, CES1, LIPE, APOA1, DGAT1, CPT1B, CETP, P4HB, LPL, APOB, PNLIPRP2, PNLIPRP1, MGLL, LIPG, LIPA, CPT2, MOGAT1, SLC27A1, APOE, PNLIP,
MOGAT3, PNPLA3, CD36, CPT1A, CEL, APOA4, MTTP, PNPLA4, LIPC

Link: http://www.hmdb.ca/metabolites/HMDB49003
